GO term: actomyosin structure organization
Species: Bos taurus
Database: Gene Ontology annotations
Description: A process that is carried out at the cellular level which results in the assembly, arrangement of constituent parts, or disassembly of cytoskeletal structures containing both actin and myosin or paramyosin. The myosin may be organized into filaments.
Identifier: GO:0031032
Synonyms: actomyosin organization; actomyosin structure organisation
Parent terms: is a actin cytoskeleton organization
Child terms with annotated genes: myofibril assembly (35); stress fiber assembly (11); actomyosin contractile ring organization (1); sarcomere organization (21); sarcomerogenesis (1)
Aspect: biological process
Evidence codes: IBA biological aspect of ancestor; IDA direct assay; IEA electronic annotation

Genes annotated directly (3):
- ALKBH4 (alkB homolog 4, lysine demethylase): involved in, IBA; IEA
- CDC42BPB (CDC42 binding protein kinase beta): involved in, IBA; IEA
- MYL12A (myosin, light chain 12A, regulatory, non-sarcomeric): involved in, IDA PMID:24072716

Genes annotated directly: involved in, IBA (6):
EPB41L5 CDC42BPG ROCK1 ROCK2 EPB41L4B MYH10

Genes annotated directly: involved in, IEA (9):
CNN3, CNN2, MYH9, MYH14, CNN1, A0ABI0P544, LIMCH1, MYO18A, F11R

Further genes annotated to more specific terms (47):
TNNT2, BBS5, RHOA, PROX1, RTKN, TMOD1, PDGFRB, LMOD2, FHDC1, ACTN1, TNNT3, NEURL2, TNNT1, ADPRHL1, SIX4, TMOD3, FLII, CSRP3, KRT19, CAPN3, ITGB5, KRT8, CSRP2, NEBL, MYPN,
TNFAIP1, ACTA1, TMOD4, MYOM2, ACTN2, CSRP1, MYOZ1, WDR1, SRC, FAM171A1, LOC515823, TCAP, CUL3, CFLAR, MYOM1, KCTD13, LUZP1, ZYX, MYOZ2, ACTA2, DNM2, TMOD2
